Organism: Macaca mulatta
Source: Gene Ontology annotations
Aspect: molecular function
Evidence codes: IEA electronic annotation

Genes annotated directly (2):
- NOS2 (nitric oxide synthase 2): enables, IEA
- NOS3 (nitric oxide synthase 3): enables, IEA

GO term: tetrahydrobiopterin binding
Binding to a tetrahydrobiopterin, 5,6,7,8-tetrahydrobiopterin or a derivative thereof; tetrahydrobiopterins are enzyme cofactors that carry electrons in redox reactions.
Identifier: GO:0034617
Synonyms: BH4 binding; H4biopterin binding; sapropterin binding
Parent terms: is a binding
